Organism: Caenorhabditis elegans
Source: Alliance of Genome Resources disease annotations
Evidence codes: IEA electronic annotation

Associated genes (1):
- npp-15 (Nuclear pore complex protein 15): implicated via orthology, IEA based on NUP133 (Hsa)

Disease: nephrotic syndrome type 18
A familial nephrotic syndrome that has material basis in by homozygous or compound heterozygous mutation in the NUP133 gene on chromosome 1q42.
Identifier: DOID:0080393
Synonyms: NPHS18
Parent terms: is a autosomal recessive disease; is a familial nephrotic syndrome
